attachment of GPI anchor to protein
Mus musculus, Gene Ontology annotations

A transamidation reaction that results in the cleavage of the polypeptide chain and the concomitant transfer of the GPI anchor to the newly formed carboxy-terminal amino acid of the anchored protein. The cleaved C-terminal contains the C-terminal GPI signal sequence of the newly synthesized polypeptide chain.

Identifier: GO:0016255
Parent terms: is a protein maturation; part of GPI anchored protein biosynthesis
Aspect: biological process
Evidence codes: IBA biological aspect of ancestor; IEA electronic annotation; IMP mutant phenotype; ISO sequence orthology; ISS sequence or structural similarity

Genes annotated directly (5):
- Pigt (phosphatidylinositol glycan anchor biosynthesis, class T): involved in, IMP PMID:11483512; IEA; ISS; IBA; 1 more
- Pigs (phosphatidylinositol glycan anchor biosynthesis, class S): involved in, IMP PMID:11483512; IEA; ISS; IBA; 1 more
- Pigu (phosphatidylinositol glycan anchor biosynthesis, class U): involved in, IEA; ISS; IBA; ISO
- Pigk (phosphatidylinositol glycan anchor biosynthesis, class K): involved in, IEA; ISS; IBA; ISO
- Gpaa1 (GPI anchor attachment protein 1): involved in, ISS; IBA; IEA; ISO
